# BUB1

Organism: Homo sapiens
Source: Harmonizome dataset MSigDB Cancer Gene Co-expression Modules
Set type: co-expressed gene
Association: gene-gene associations by co-expression of genes across collections of microarray samples
Measurement: gene expression by microarray or RNA-seq

BUB1 mitotic checkpoint serine/threonine kinase. This gene encodes a serine/threonine-protein kinase that play a central role in mitosis. The encoded protein functions in part by phosphorylating members of the mitotic checkpoint complex and activating the spindle checkpoint. This protein also plays a role in inhibiting the activation of the anaphase promoting complex/cyclosome. This protein may also function in the DNA damage response. Mutations in this gene have been associated with aneuploidy and several forms of cancer. Alternate splicing results in multiple transcript variants. [provided by RefSeq, Jul 2013] (NCBI Entrez Gene Database, 699)

Genes (69):
- RFC4 (replication factor C subunit 4)
- VBP1 (VHL binding protein 1)
- HAT1 (histone acetyltransferase 1)
- SMC2 (structural maintenance of chromosomes 2)
- GARS1 (glycyl-tRNA synthetase 1)
- KIF20A (kinesin family member 20A)
- CYCS (cytochrome c, somatic)
- PPP1CC (protein phosphatase 1 catalytic subunit gamma)
- RRM2 (ribonucleotide reductase regulatory subunit M2)
- TPX2 (TPX2 microtubule nucleation factor)
- IMMT (inner membrane mitochondrial protein)
- BUB3 (BUB3 mitotic checkpoint protein)
- DLGAP5 (DLG associated protein 5)
- BUB1B (BUB1 mitotic checkpoint serine/threonine kinase B)
- HMMR (hyaluronan mediated motility receptor)
- USP1 (ubiquitin specific peptidase 1)
- CDT1 (chromatin licensing and DNA replication factor 1)
- CKS1B (CDC28 protein kinase regulatory subunit 1B)
- GOT2 (glutamic-oxaloacetic transaminase 2)
- NUDC (nuclear distribution C, dynein complex regulator)
- MCM4 (minichromosome maintenance complex component 4)
- FOXM1 (forkhead box M1)
- SPAG5 (sperm associated antigen 5)
- MTREX (Mtr4 exosome RNA helicase)
- TFDP1 (transcription factor Dp-1)
- RRM1 (ribonucleotide reductase catalytic subunit M1)
- RANBP1 (RAN binding protein 1)
- SSBP1 (single stranded DNA binding protein 1)
- RFC3 (replication factor C subunit 3)
- KIF11 (kinesin family member 11)
- KIF14 (kinesin family member 14)
- CHAF1B (chromatin assembly factor 1 subunit B)
- PMEL (premelanosome protein)
- TYRO3 (TYRO3 protein tyrosine kinase)
- EI24 (EI24 autophagy associated transmembrane protein)
- HDDC2 (HD domain containing 2)
- ESPL1 (extra spindle pole bodies like 1, separase)
- XPOT (exportin for tRNA)
- SRPK1 (SRSF protein kinase 1)
- HDAC2 (histone deacetylase 2)
- VDAC1 (voltage dependent anion channel 1)
- MELK (maternal embryonic leucine zipper kinase)
- MRPS18B (mitochondrial ribosomal protein S18B)
- NSD2 (nuclear receptor binding SET domain protein 2)
- CDCA8 (cell division cycle associated 8)
- ASPM (assembly factor for spindle microtubules)
- BUB1 (BUB1 mitotic checkpoint serine/threonine kinase)
- CCNB1 (cyclin B1)
- ZWINT (ZW10 interacting kinetochore protein)
- CCNB2 (cyclin B2)
- MFAP1 (microfibril associated protein 1)
- MCM6 (minichromosome maintenance complex component 6)
- YARS1 (tyrosyl-tRNA synthetase 1)
- PLK1 (polo like kinase 1)
- NDC80 (NDC80 kinetochore complex component)
- TARS1 (threonyl-tRNA synthetase 1)
- CCT5 (chaperonin containing TCP1 subunit 5)
- GMNN (geminin DNA replication inhibitor)
- IARS1 (isoleucyl-tRNA synthetase 1)
- CDC20 (cell division cycle 20)
- ASF1B (anti-silencing function 1B histone chaperone)
- BAZ1B (bromodomain adjacent to zinc finger domain 1B)
- H2AZ1 (H2A.Z variant histone 1)
- ATP5PO (ATP synthase peripheral stalk subunit OSCP)
- CENPE (centromere protein E)
- KHSRP (KH-type splicing regulatory protein)
- KIF2C (kinesin family member 2C)
- AURKB (aurora kinase B)
- SRSF1 (serine and arginine rich splicing factor 1)

Link: http://www.broadinstitute.org/gsea/msigdb/cards/MORF_BUB1
